Phenotype: Angulated antihelix
Species: Homo sapiens
Database: Human Phenotype Ontology gene annotations
Description: Antihelical ridge that forms an acute angle between the antitragus and its bifurcation (stem) instead of a gently curving arc.
Identifier: HP:0011236
Parent terms: is a Abnormal antihelix morphology

Genes with this phenotype in their diseases (2):
- NUP188 (nucleoporin 188): sandestig-stefanova syndrome (OMIM:618804, 2/2)
- ZSCAN10 (zinc finger and SCAN domain containing 10): otofacial neurodevelopmental syndrome (OMIM:620910, 2/2)
